Organism: Homo sapiens
Source: Harmonizome dataset Pathway Commons Protein-Protein Interactions
Set type: interacting protein
Association: protein-protein associations from low-throughput or high-throughput protein-protein interaction data
Measurement: association by data aggregation

Genes (11):
IL9R, IRS1, IRS2, JAK3, PIK3CA, PIK3CB, SHC1, SLA2, SNTA1, SOS1, SOS2

Gene set: IL9
interleukin 9. The protein encoded by this gene is a cytokine that acts as a regulator of a variety of hematopoietic cells. This cytokine stimulates cell proliferation and prevents apoptosis. It functions through the interleukin 9 receptor (IL9R), which activates different signal transducer and activator (STAT) proteins and thus connects this cytokine to various biological processes. The gene encoding this cytokine has been identified as a candidate gene for asthma. Genetic studies on a mouse model of asthma demonstrated that this cytokine is a determining factor in the pathogenesis of bronchial hyperresponsiveness. [provided by RefSeq, Jul 2008] (NCBI Entrez Gene Database, 3578)
Link: http://www.ncbi.nlm.nih.gov/gene/3578
